Organism: Homo sapiens
Source: DSigDB
Evidence: Therapeutic Target Database

Inhibitor (4):
F10, F2, F9, PROC

Compound: Razaxaban Hydrochloride
